Compound: BIMIRALISIB
Species: Homo sapiens
Database: DGIdb

Targets (5):
- PIK3CD (phosphatidylinositol-4,5-bisphosphate 3-kinase catalytic subunit delta): inhibitor; GuideToPharmacology
- PIK3CA (phosphatidylinositol-4,5-bisphosphate 3-kinase catalytic subunit alpha): inhibitor; GuideToPharmacology
- MTOR (mechanistic target of rapamycin kinase): inhibitor; GuideToPharmacology, TTD
- PIK3CG (phosphatidylinositol-4,5-bisphosphate 3-kinase catalytic subunit gamma): inhibitor; GuideToPharmacology, TTD
- PIK3CB (phosphatidylinositol-4,5-bisphosphate 3-kinase catalytic subunit beta): inhibitor; GuideToPharmacology, TTD
